Organism: Mus musculus
Source: Mouse Genome Informatics, Mammalian Phenotype annotations of single-gene genotypes

Genes whose perturbation gives this phenotype (168):
- Cyp4b1: Cyp4b1<tm1e(KOMP)Wtsi>/Cyp4b1<tm1e(KOMP)Wtsi> PMID:23748241
- Ahr: Ahr<tm1Gonz>/Ahr<tm1Gonz> PMID:7732381; Ahr<tm1Yfk>/Ahr<tm1Yfk> PMID:9427285; Ahr<tm1Bra>/Ahr<tm1Bra> PMID:12621046; 10 more
- Chrm2: Chrm2<tm1Jwe>/Chrm2<tm1Jwe> PMID:9990086; Chrm2<tm1Jwe>/Chrm2<+> PMID:9990086
- Ptgs1: Ptgs1<tm1Unc>/Ptgs1<tm1Unc> PMID:19056763; Ptgs1<tm1Unc>/Ptgs1<tm1Unc> PMID:15542509; Ptgs1<tm1Unc>/Ptgs1<tm1Unc> PMID:11282894
- Kcna5: Kcna5<tm1(Kcna1)Lndn>/Kcna5<tm1(Kcna1)Lndn> PMID:11349004
- Htr4: Htr4<tm1Comp>/Htr4<tm1Comp> PMID:17913892
- Ces1c: Ces1c<tm1.1Loc>/Ces1c<tm1.1Loc>
- Agtr1a: Agtr1a<tm1Ecl>/Agtr1a<tm1Ecl> PMID:17607364
- Lrrk2: Lrrk2<tm1.1Shn>/Lrrk2<tm1.1Shn> PMID:19667187
- Gabbr2: Gabbr2<tm1Bet>/Gabbr2<tm1Bet> PMID:15240800
- Wnk4: Wnk4<tm1Pfi>/Wnk4<tm1Pfi> PMID:22550170
- Mir21a: Mir21a<tm1Yoli>/Mir21a<tm1Yoli> PMID:21646541
- Clec4d: Clec4d<tm1.1Shoy>/Clec4d<tm1.1Shoy> PMID:23602766
- Trpa1: Trpa1<tm1.1Bju>/Trpa1<tm1.1Bju> PMID:19059884
- Clcnkb: Clcnkb<em1Haca>/Clcnkb<em1Haca> PMID:27421685; Clcnkb<tm1.1Doel>/Clcnkb<tm1.1Doel> PMID:27335120
- Nalcn: Nalcn<tm1.1Dren>/Nalcn<tm1.1Dren> PMID:17448995
- Tnfrsf1a: Tnfrsf1a<tm1Blt>/Tnfrsf1a<tm1Blt> PMID:14557383
- Acot11: Acot11<tm1Deco>/Acot11<tm1Deco> PMID:22427358
- Slc12a3: Slc12a3<em3Gpt>/Slc12a3<em4Gpt> PMID:36370249
- Nr1i3: Nr1i3<tm1Ddm>/Nr1i3<tm1Ddm> PMID:11057673; Nr1i3<tm1Dgen>/Nr1i3<tm1Dgen> PMID:15004031; Nr1i3<tm1.1Arte>/Nr1i3<tm1.1Arte> PMID:18677425; 1 more
- Mapk14: Mapk14<tm1Okee>/Mapk14<tm1Okee> PMID:17855341
- Sphk2: Sphk2<Gt(NPX039)Byg>/Sphk2<Gt(NPX039)Byg> PMID:16093248
- Cd34: Cd34<tm1Szk>/Cd34<tm1Szk> PMID:17483328
- Nipsnap1: Nipsnap1<tm1Eoa>/Nipsnap1<tm1Eoa> PMID:22311985
- Ptger1: Ptger1<tm1Sna>/Ptger1<tm1Sna> PMID:10537280
- Homer1: Homer1<tm2Mhd>/Homer1<tm2Mhd> PMID:21172614
- Abcb6: Abcb6<tm1Pkr>/Abcb6<tm1Pkr> PMID:22761424
- Cdkn1a: Cdkn1a<tm1Tyj>/Cdkn1a<tm1Tyj> PMID:10571777
- Tnfrsf10b: Tnfrsf10b<tm1Wsed>/Tnfrsf10b<tm1Wsed> PMID:15713653
- Mgll: Mgll<Gt(OST113734)Lex>/Mgll<Gt(OST113734)Lex> PMID:20729846; Mgll<tm1.1Rzim>/Mgll<tm1.1Rzim> PMID:21454566
- Foxo3: Foxo3<tm1Nmt>/Foxo3<tm1Nmt> PMID:17618288
- Snca: Snca<tm1.1Koks>/Snca<+> PMID:18622040
- Kcnk2: Kcnk2<tm1Lzd>/Kcnk2<tm1Lzd> PMID:15175651
- Map3k6: Map3k6<tm1Hijo>/Map3k6<tm1Hijo> PMID:19214184
- Dab2ip: Dab2ip<tm1.1Wami>/Dab2ip<tm1.1Wami> PMID:18281285
- Parp1: Parp1<tm1Hsmm>/Parp1<tm1Hsmm> PMID:10051636; Parp1<tm1Zqw>/Parp1<tm1Zqw> PMID:15699164
- Taar1: Taar1<tm1Mmil>/Taar1<tm1Mmil> PMID:22114263
- Capn1: Capn1<tm1Dgen>/Capn1<tm1Dgen> PMID:21415394
- Phf24: Phf24<tm1.2(HBEGF)Azmo>/Phf24<tm1.2(HBEGF)Azmo> PMID:25242222
- Mgst2: Mgst2<Gt(OST22210)Lex>/Mgst2<Gt(OST22210)Lex> PMID:26656251
- Ren1: Ren1<tm1.2Sig>/Ren1<tm1.2Sig> PMID:19822797
- Gnai2: Gnai2<tm1Lbi>/Gnai2<tm1Lbi> PMID:8613481
- Csf1: Csf1<op>/Csf1<op> PMID:17431224
- Cnpy2: Cnpy2<tm1.2Zhli>/Cnpy2<tm1.2Zhli> PMID:28869608
- Creb3l3 (cAMP responsive element binding protein 3-like 3): Creb3l3<tm1Ktak>/Creb3l3<tm1Ktak> PMID:23409047
- Oprm1: Oprm1<tm1Uhl>/Oprm1<+> PMID:11377918; Oprm1<tm1Lex>/Oprm1<tm1Lex> PMID:21232580; Oprm1<tm1.2Cgrf>/Oprm1<tm1.2Cgrf> PMID:24069332
- Lep: Lep<ob>/Lep<ob> PMID:36243005
- Spp1 (secreted phosphoprotein 1): Spp1<tm1Blh>/Spp1<tm1Blh> PMID:17188882; Spp1<tm1Blh>/Spp1<tm1Blh> PMID:11696588; Spp1<tm1Rit>/Spp1<tm1Rit> PMID:15485631
- Il17c: Il17c<tm1Lex>/Il17c<tm1Lex> PMID:21993848
- Mmp12: Mmp12<tm1Sds>/Mmp12<tm1Sds> PMID:14633606
- Aqp4: Aqp4<tm1Gghu>/Aqp4<tm1Gghu> PMID:16797122
- Slc35e1: Slc35e1<em1Cya>/Slc35e1<em1Cya> PMID:37296095
- Adam17: Adam17<tm1Imx>/Adam17<tm1Imx> PMID:21628404; Adam17<tm1Rain>/Adam17<tm1Rain> PMID:21628404
- Dmd (dystrophin, muscular dystrophy): Dmd<mdx>/Dmd<mdx> PMID:8047301
- Cyp2f2: Cyp2f2<tm1Ding>/Cyp2f2<tm1Ding> PMID:22397853
- Urah: Urah<plt2>/Urah<plt2> PMID:30383838
- Gabrg2 (gamma-aminobutyric acid type A receptor, subunit gamma 2): Gabrg2<tm1Dc>/Gabrg2<tm1Dc> PMID:15165831
- Adora2a: Adora2a<tm1Jfc>/Adora2a<tm1Jfc> PMID:12700712
- Clcn1: Clcn1<adr-mto2J>/Clcn1<adr-mto2J> PMID:16943554
- Sost: Sost<tm1Dgen>/Sost<tm1Dgen> PMID:19594304
- Kif26a: Kif26a<tm1.1Noh>/Kif26a<tm1.1Noh> PMID:19914172
- Oprd1: Oprd1<tm1.2Cgrf>/Oprd1<tm1.2Cgrf> PMID:21295407
- Kit: Kit<tm4.1Bsm>/Kit<+> PMID:22652566
- Il1rl2: Il1rl2<tm1Hblu>/Il1rl2<tm1Hblu> PMID:23064362
- Myod1: Myod1<tm1Jae>/Myod1<tm1Jae> PMID:21212806
- Nox4: Nox4<tm1Kkr>/Nox4<tm1Kkr> PMID:21391892
- Setd7 (SET domain containing (lysine methyltransferase) 7): Setd7<tm1Frga>/Setd7<tm1Frga> PMID:18280244; Setd7<tm1Frga>/Setd7<+> PMID:18280244; Setd7<tm1.1Ital>/Setd7<tm1.1Ital> PMID:27292644
- Gabbr1: Gabbr1<tm1Bet>/Gabbr1<tm1Bet> PMID:11498050
- Cyp1a1: Cyp1a1<tm1.1Dwn>/Cyp1a1<tm1.1Dwn> PMID:15094312
- Nr1i2: Nr1i2<tm1Rev>/Nr1i2<tm1Rev> PMID:10935643; Nr1i2<tm1Sakl>/Nr1i2<tm1Sakl> PMID:11602523; Nr1i2<tm1(NR1I2)Arte>/Nr1i2<tm1(NR1I2)Arte> PMID:18677425; 1 more
- Prodh2: Prodh2<em1Jkni>/Prodh2<em1Jkni> PMID:31821850
- Ifng: Ifng<tm1Ts>/Ifng<tm1Ts> PMID:9647229
- Cd19 (CD19 antigen): Cd19<tm1Tft>/Cd19<tm1Tft> PMID:18467694
- Slc18a2: Slc18a2<tm1Mca>/Slc18a2<+> PMID:9427251
- Cth: Cth<tm1Liwu>/Cth<tm1Liwu> PMID:18948540
- Ffar3: Ffar3<tm1Gzt>/Ffar3<tm1Gzt> PMID:21518883
- Slco1b2: Slco1b2<tm1Cdk>/Slco1b2<tm1Cdk> PMID:18296417
- Upp1: Upp1<tm1Gp>/Upp1<tm1Gp> PMID:15772079
- cdm: cdm/cdm PMID:4719448
- Tradd: Tradd<tm1.1Mpa>/Tradd<tm1.1Mpa> PMID:18641654; Tradd<tm1.1Zgl>/Tradd<tm1.1Zgl> PMID:18641653
- Il23a: Il23a<tm1Ngh>/Il23a<tm1Ngh> PMID:22089030; Il23a<tm1Dnax>/Il23a<tm1Dnax> PMID:23064362
- Esr2: Esr2<tm1Unc>/Esr2<tm1Unc> PMID:15698835
- Il23r (interleukin 23 receptor): Il23r<tm1.1Ngh>/Il23r<tm1.1Ngh> PMID:22089030
- Sostdc1: Sostdc1<tm1Myan>/Sostdc1<tm1Myan> PMID:16341262
- Prkcq: Prkcq<tm1Litt>/Prkcq<tm1Litt> PMID:15528385
- Cyp2e1: Cyp2e1<tm1Gonz>/Cyp2e1<tm1Gonz> PMID:8662637
- Kalrn: Kalrn<tm1Ppen>/Kalrn<tm1Ppen> PMID:19625617
- Prkab2 (protein kinase, AMP-activated, beta 2 non-catalytic subunit): Prkab2<tm1.1Grst>/Prkab2<tm1.1Grst> PMID:20855892
- Zdhhc9: Zdhhc9<tm1Lex>/Y PMID:26493479
- Chrna2: Chrna2<tm1Jbou>/Chrna2<tm1Jbou> PMID:17466021
- Mmp9: Mmp9<tm1Tvu>/Mmp9<tm1Tvu> PMID:12847275
- Il36a: Il36a<tm1Yiw>/Il36a<tm1Yiw> PMID:29794016
- Mlh1: Mlh1<tm1Rak>/Mlh1<tm1Rak> PMID:18337503
- Txnip: Txnip<tm1.1Road>/Txnip<tm1.1Road> PMID:18322014
- Drd1: Drd1<tm1Stl>/Drd1<tm1Stl> PMID:8001143; Drd1<tm1Jcd>/Drd1<tm1Jcd> PMID:18486343
- Mbd4: Mbd4/Ift122<tm1Abc>/Mbd4/Ift122<tm1Abc> PMID:14614141; Mbd4<tm2Abc>/Mbd4<tm2Abc> PMID:14614141
- Btbd8: Btbd8<em1Lych>/Btbd8<em1Lych> PMID:38558797
- Pik3cb: Pik3cb<tm1.1Jdo>/Pik3cb<tm1.1Jdo> PMID:23706742
- Ppp1r1b: Ppp1r1b<tm1Aaf>/Ppp1r1b<tm1Aaf> PMID:9694658; Ppp1r1b<tm1Aaf>/Ppp1r1b<tm1Aaf> PMID:10103106
- Cxcl16: Cxcl16<tm1Syon>/Cxcl16<tm1Syon> PMID:18056360
- Pde8b (phosphodiesterase 8B): Pde8b<tm1Dgen>/Pde8b<tm1Dgen> PMID:21187369
- En1: En1<tm1(Tnf)Fpit>/En1<tm1(Tnf)Fpit> PMID:21093436
- H2: H2<h4>/H2<h4> PMID:8350054; H2<h2>/H2<h2> PMID:8350054; H2<b>/H2<b> PMID:8350054; 2 more
- Slc10a1: Slc10a1<tm1Tac>/Slc10a1<tm1Tac> PMID:25641256
- Rarg: Rarg<tm1Blt>/Rarg<tm1Blt> PMID:7631783
- Pla2g5 (phospholipase A2, group V): Pla2g5<tm1.1Kiku>/Pla2g5<tm1.1Kiku> PMID:21169294
- Nppc: Nppc<tm1.1Fgr>/Nppc<tm1.1Fgr> PMID:19805384
- Hrh3: Hrh3<tm1.1Jhwa>/Hrh3<tm1.1Jhwa> PMID:21239440
- Fgf21: Fgf21<tm1.1Djm>/Fgf21<tm1.1Djm> PMID:19541642; Fgf21<tm1Lex>/Fgf21<tm1Lex> PMID:27853148
- A4galt: A4galt<tm1Kfk>/A4galt<tm1Kfk> PMID:16476743
- Slc22a6: Slc22a6<tm1Dgen>/Slc22a6<tm1Dgen> PMID:16354673
- P2ry13: P2ry13<tm1Loma>/P2ry13<tm1Loma> PMID:20830789
- Il6st: Il6st<tm1Ern>/Il6st<tm1Ern> PMID:12219085
- Mir192: Mir192<tm1.1Rnat>/Mir192<tm1.1Rnat> PMID:23649518
- Il10: Il10<tm1Cgn>/Il10<tm1Cgn> PMID:15618456
- Cpxm2: Cpxm2<tm1Lex>/Cpxm2<tm1Lex> PMID:34916661
- Ucp1 (uncoupling protein 1 (mitochondrial, proton carrier)): Ucp1<em1Yqiu>/Ucp1<em1Yqiu> PMID:33177714
- Tcra-J: Tcra-J<tm1Tgi>/Tcra-J<tm1Tgi> PMID:15485631
- Lcn2: Lcn2<tm1Mrgr>/Lcn2<tm1Mrgr> PMID:21507940
- Clock (clock circadian regulator): Clock<m1Jt>/Clock<m1Jt> PMID:15296754; Clock<m1Jt>/Clock<m1Jt> PMID:18007188
- Drd2 (dopamine receptor D2): Drd2<tm1Low>/Drd2<tm1Low> PMID:9247267; Drd2<tm1Low>/Drd2<tm1Low> PMID:9547254; Drd2<tm1Low>/Drd2<tm1Low> PMID:18486343
- Il22: Il22<tm1Jcrd>/Il22<tm1Jcrd> PMID:23064362
- Bsnd: Bsnd<tm1.1Suc>/Bsnd<tm1.1Suc> PMID:21593186
- Cftr: Cftr<tm1.1Sdw>/Cftr<tm1.1Sdw> PMID:35392567
- Arnt: Arnt<tm1Bra>/Arnt<tm1Bra> PMID:14764592
- Pvr: Pvr<tm1Hfuk>/Pvr<tm1Hfuk> PMID:18973187; Pvr<tm1Hfuk>/Pvr<+> PMID:18973187
- Bcl2l11: Bcl2l11<tm1.1Ast>/Bcl2l11<tm1.1Ast> PMID:17618288
- Cd1d1: Cd1d1<tm1Luc>/Cd1d1<tm1Luc> PMID:15485631
- Slc6a3 (solute carrier family 6 (neurotransmitter transporter, dopamine), member 3): Slc6a3<tm1Rbl>/Slc6a3<tm1Rbl> PMID:25331903
- Kif13a: Kif13a<tm1.1Noh>/Kif13a<tm1.1Noh> PMID:23438369
- Fcer1g: Fcer1g<tm1Tks>/Fcer1g<tm1Tks> PMID:23602766
- Plce1: Plce1<tm1Tkat>/Plce1<tm1Tkat> PMID:15604236; Plce1<tm1Tkat>/Plce1<+> PMID:15604236
- Grm8 (glutamate receptor, metabotropic 8): Grm8<tm1En>/Grm8<tm1En> PMID:12213276
- Cyp1a2: Cyp1a2<tm1Dwn>/Cyp1a2<tm1Dwn> PMID:10631128
- Abl1 (Abl proto-oncogene 1, non-receptor tyrosine kinase): Abl1<tm1.1Gcos>/Abl1<tm1.1Gcos> PMID:21212806; Abl1<tm1.1Gcos>/Abl1<+> PMID:21212806
- Ptgs2 (prostaglandin-endoperoxide synthase 2): Ptgs2<tm1Jed>/Ptgs2<tm1Jed> PMID:15542509
- Ffar4: Ffar4<tm1(KOMP)Vlcg>/Ffar4<tm1(KOMP)Vlcg> PMID:27853148
- Plau: Plau<tm1.1Bug>/Plau<tm1.1Bug> PMID:20466854
- Slc6a4: Slc6a4<tm1.1Rbl>/Slc6a4<tm1.1Rbl> PMID:21282638
- Ifngr1 (interferon gamma receptor 1): Ifngr1<tm1Agt>/Ifngr1<tm1Agt> PMID:16651614
- Nos3: Nos3<tm1Plh>/Nos3<tm1Plh> PMID:15699263
- Riox2: Riox2<tm1Mtsun>/Riox2<tm1Mtsun> PMID:23748603
- Ift122: Mbd4/Ift122<tm1Abc>/Mbd4/Ift122<tm1Abc> PMID:14614141
- Gabra1: Gabra1<tm1.1Geh>/Gabra1<tm1.1Geh> PMID:12466441
- Il17a: Il17a<tm1Yiw>/Il17a<tm1Yiw> PMID:23064362
- Map3k5: Map3k5<tm1Hijo>/Map3k5<tm1Hijo> PMID:19214184
- Clec4e: Clec4e<tm1Tks>/Clec4e<tm1Tks> PMID:23602766
- Tslp: Tslp<tm1.2Pcn>/Tslp<tm1.2Pcn> PMID:18650845
- Ccl2: Ccl2<tm1Rol>/Ccl2<tm1Rol> PMID:17431224; Ccl2<tm1Rol>/Ccl2<tm1Rol> PMID:16691201
- Fastk: Fastk<tm1.1Andp>/Fastk<tm1.1Andp> PMID:20363972
- Wnk1: Wnk1<tm1.1Juha>/Wnk1<tm1.1Juha> PMID:20921400
- F2rl1: F2rl1<tm1Wrf>/F2rl1<tm1Wrf> PMID:12511586
- Gpbar1: Gpbar1<tm1.2Auw>/Gpbar1<tm1.2Auw> PMID:19723493
- Elane: Elane<tm1Sds>/Elane<tm1Sds> PMID:16754715; Elane<tm1Sds>/Elane<tm1Sds> PMID:14633606
- Mirc13: Mirc13<tm1Biat>/Mirc13<tm1Biat> PMID:25985365
- Cyp1b1: Cyp1b1<tm1Gonz>/Cyp1b1<tm1Gonz> PMID:10910056
- Eef2k: Eef2k<tm1Agry>/Eef2k<tm1Agry> PMID:20472894; Eef2k<tm1Agry>/Eef2k<tm1Agry> PMID:24582807
- Cacna1e: Cacna1e<tm1.1Tsch>/Cacna1e<tm1.1Tsch> PMID:15777780
- 1700016L21Rik: 1700016L21Rik<Tg(Itgax-HBEGF/EGFP)57Lan>/0 PMID:23064362
- Esr1 (estrogen receptor 1 (alpha)): Esr1<tm1Ksk>/Esr1<tm1Ksk> PMID:11784006; Esr1<tm1Geog>/Esr1<tm1Geog> PMID:18339713
- Pla2g4a: Pla2g4a<tm1Jvb>/Pla2g4a<tm1Jvb> PMID:24297180
- Grik4: Grik4<tm1.1Sfh>/Grik4<tm1.1Sfh> PMID:19778510
- Or55b4: Or55b4<em1Lsj>/Or55b4<em1Lsj> PMID:28990936
- Casp3: Casp3<tm1Mak>/Casp3<tm1Mak> PMID:15831467
- S1pr1: S1pr1<tm1.1Thla>/S1pr1<tm1.1Thla> PMID:20584883
- Adora2b: Adora2b<tm1Till>/Adora2b<tm1Till> PMID:17200408
- Plppr5 (phospholipid phosphatase related 5): Plppr5<em2Gpt>/Plppr5<em2Gpt> PMID:33692754
- Kcnn2: Kcnn2<fri>/Kcnn2<fri> PMID:18604572

Further genes annotated to more specific terms (116):
Adam26a, Afp, Agtr2, Ahrr, Aifm1, Ar, Arl6ip5, Bag6, Brca2, Cacfd1, Camk2g, Casp12, Casp6, Cd96, Cda, Cdh26, Cdiptos, Cdkn1b, Cdkn2a, Cebpb, Chd1l, Chrm3, Dancr, Dek, Dffa,
Dnajc27, Endov, Ephx1, Faf1, Fgf22, Fmc1, Foxn1, Fxyd5, Fzr1, Gata6os, Gpr37, Gpsm1, Grin1, Grm2, Hcst, Hipk1, Hras, Ier3, Ighg2c, Il12b, Il1r1, Il6, Il6ra, Itgb1, Jun,
Kdm4c, Klk6, Letmd1, Lonp1, Loxl2, Lypd3, Maob, Mapk10, Mapk8ip1, Mapkapk2, Mgat3, Mif, Mir301, Mki67, Mmp11, Mmp19, Mpg, Mpig6b, Mtdh, Muc4, Mutyh, Myd88, Myh11, Ncapd2, Neu3,
Nmral1, Nos1, Parp12, Pfn4, Pgc, Pik3ca, Plg, Ppp1r9b, Prdx1, Ptger2, Ptger4, Ptp4a3, Ptprj, Ralgds, Rasd1, Retnlb, Skil, Sncg, Srr, Stag1, Stat1, Strap, Surf1, Taar6, Terc,
Tert, Thpo, Tiam1, Tlr4, Tmem175, Tnf, Tnfaip8l3, Tnfrsf1b, Tnik, Trem1, Trim27, Trp53, Trpc5, Usp4, Zfp280c, Zfp746

Phenotype: decreased physiological sensitivity to xenobiotic
increase in the dose or concentration of a compound foreign to living organisms required to induce a specific level of physiological response or decrease in the severity of physiological response to a given dose or concentration of a compound foreign  to living organisms
Identifier: MP:0008874
Synonyms: decreased physiological sensitivity to xenobiotics; decreased susceptibility to xenobiotics; increased resistance to xenobiotics
Parent terms: is a abnormal physiological response to xenobiotic
Child terms with annotated genes: decreased incidence of tumors by chemical induction (91); decreased susceptibility to neuronal excitotoxicity (34); decreased bronchoconstrictive response (12); decreased susceptibility to xenobiotic induced hyperthermia (1)
